# OV90

Organism: Homo sapiens
Source: Harmonizome dataset CCLE Cell Line Gene Mutation Profiles
Set type: cell line
Association: gene-cell line associations by mutation of gene in cell line
Measurement: gene mutation by hybrid capture sequencing

Genes (99):
AAK1, ADAM17, ADAM28, ADGRG4, AFF4, ALPK1, ALPK2, ARAF, BCR, BMP4, CDK11B, CDKN2A, CEP43, CHD9, CHIC2, CREB3L2, CSMD3, CXCL12, DYRK1A, EPHA6, ERCC2, ESR1, FGFR4, FLI1, FLT1,
FLT4, FMN2, FN1, FZD1, GOLGA5, GRIA3, GUCY2C, HDAC4, HIF1A, HNF1A, HSP90B1, HUNK, ILK, INHBA, ITGB1, ITGB4, KLK7, LMTK1, LRGUK, MAF, MAMDC4, MAML1, MAML3, MAP2K6, MAP3K1,
MAP3K14, MAPKBP1, MELK, MLKL, MLLT6, MMP1, MSH3, MYH11, MYLK, NCAM1, NEK3, NFIA, NFKB1, NOVA1, NPM1, NPR1, NR1H2, NUP153, NUP210, PAPPA, PAX3, PDE4DIP, PHIP, PIK3C2G, PIK3R1,
PRKDC, PRKG1, PTK7, RASGRF1, RECQL4, REL, RPS6KA5, RPS6KL1, SCD5, SEPTIN9, SIK2, SMAD4, SORL1, SPEN, STK31, TEC, THRAP3, TLK1, TNKS2, TP53, TRIM33, TRPS1, TTN, VEGFC
